Structure: olfactory receptor neuron of dorsal organ
Species: Drosophila melanogaster
Database: Alliance of Genome Resources curated wild-type expression
Description: Odorant receptor expressing bipolar neuron whose dendrite innervates the central dome sensillum of the larval dorsal organ, whose cell body is part of the dorsal organ ganglion and whose axon is carried by the antennal nerve to innervate a larval antennal lobe glomerulus. There are 21 neurons of this type. They receive input from and send output to local neurons in the antennal lobe (Berck et al., 2016).
Identifier: FBbt:00007190
Synonyms: DO ORN; DO OSN; odorant receptor neuron of dorsal organ
Parent terms: is a embryonic/larval olfactory receptor neuron; is a dorsal organ sensory neuron
Child terms with annotated genes: larval olfactory receptor neuron Or1a (1); larval olfactory receptor neuron Or13a (1); larval olfactory receptor neuron Or22c (1); larval olfactory receptor neuron Or24a (1); larval olfactory receptor neuron Or30a (1); larval olfactory receptor neuron Or33a (1); larval olfactory receptor neuron Or33b/Or47a (2); larval olfactory receptor neuron Or35a (1); larval olfactory receptor neuron Or42a (1); larval olfactory receptor neuron Or42b (1); larval olfactory receptor neuron Or45a (1); larval olfactory receptor neuron Or45b (1); larval olfactory receptor neuron Or49a (1); larval olfactory receptor neuron Or59a (1); larval olfactory receptor neuron Or63a (1); larval olfactory receptor neuron Or67b (1); larval olfactory receptor neuron Or74a (1); larval olfactory receptor neuron Or82a (1); larval olfactory receptor neuron Or83a (1); larval olfactory receptor neuron Or85c (1)

Genes expressed here (11):
- Or30a (Odorant receptor 30a): (larval stage, in situ reporter) PMID:15882644
- Or42a (Odorant receptor 42a): (larval stage, in situ reporter) PMID:15882644
- Or45b (Odorant receptor 45b): (larval stage, in situ reporter) PMID:15882644
- Or49a (Odorant receptor 49a): (larval stage, in situ reporter) PMID:15882644
- Or59a (Odorant receptor 59a): (larval stage, in situ reporter) PMID:15882644
- Or63a (Odorant receptor 63a): (larval stage, in situ reporter) PMID:15882644
- Or67b (Odorant receptor 67b): (larval stage, in situ reporter) PMID:15882644
- Or85c (Odorant receptor 85c): (larval stage, in situ reporter) PMID:15882644
- Or94b (Odorant receptor 94b): (larval stage, in situ reporter) PMID:15882644
- ppk10 (pickpocket 10): (second instar larval stage, in situ reporter) PMID:12848938
- ppk13 (pickpocket 13): (second instar larval stage, in situ reporter) PMID:12848938

Further genes annotated to more specific terms (13):
Or47a, Or13a, Or1a, Or42b, Or33b, Or35a, Or82a, Or83a, Or33a, Or74a, Or22c, Or24a, Or45a
